Organism: Mus musculus
Source: Enrichr library MGI Mammalian Phenotype 2017
Set type: genes associated with a phenotype

Genes (11):
Hbegf, Klf3, Invs, Hoxa3, Wrn, Nkx2-5, Ackr3, Sos1, Hey2, Plce1, Phc1

Set: MP:0006117 aortic valve stenosis
